Organism: Rattus norvegicus
Source: Rat Genome Database Pathway Ontology annotations
Evidence codes: ISO sequence orthology

Genes annotated directly: ISO from SMPDB (11):
Hsd11b2, Cyp17a1, Akr1d1, Hsd11b1, Akr1c1, Cyp11a1, Cyp21a1, Hsd3b2, Hsd3b1, Cyp11b3, Cyp11b2

Pathway: apparent mineralocorticoid excess syndrome pathway
An autosomal recessive condition resulting from alterations in steroid metabolism due to defects in HSD11B2 gene.
Identifier: PW:0002466
Parent terms: is a inborn error of steroid metabolism pathway
